Increased Right Ventricle Systolic Pressure MP:0010758
Mus musculus, Enrichr library MGI Mammalian Phenotype Level 4 2024

Set type: genes associated with a phenotype
Resource: http://www.informatics.jax.org/

Genes (9):
Ada, Adora2a, Bmpr2, Cavin1, Erg, S100a1, Slc6a4, Sod3, Vip
